# Heterocyst

Organism: Homo sapiens
Source: Enrichr library Jensen TISSUES
Set type: genes or proteins expressed in a tissue or cell type
Resource: http://tissues.jensenlab.org/

Genes (21):
ABCG4, ASZ1, CDCA4, CLRN2, CTTNBP2, FDXR, GOLT1B, GUF1, HGS, INTS13, LYPD4, MT-CYB, NADK, NOC2L, NOTCH2NLA, OR1J1, PRPF40B, REXO1L1P, SAMM50, ZNF335, ZNF644
